Organism: Rattus norvegicus
Source: Gene Ontology annotations
Aspect: biological process
Evidence codes: IBA biological aspect of ancestor; IEA electronic annotation; ISO sequence orthology; ISS sequence or structural similarity

Genes annotated directly (6):
- Dnaaf2 (dynein, axonemal, assembly factor 2): involved in, IBA; IEA; ISO
- Rfx3 (regulatory factor X3): involved in, IEA; ISO
- Dnah2 (dynein, axonemal, heavy chain 2): involved in, IEA; ISO
- Drc2 (dynein regulatory complex subunit 2): involved in, IBA
- Drc1 (dynein regulatory complex subunit 1): involved in, ISS; IBA; IEA; ISO
- Ccdc39 (coiled-coil domain 39 molecular ruler complex subunit): involved in, ISS; IBA; IEA; ISO

Further genes annotated to more specific terms (225):
Ttc21a Tekt3 Ribc2 Cfap206 Dpcd Sord Insl6 Ly6k Efcab9 Inpp5b Meig1 Pgk2 Dnaja1 Lrrc46 Cfap95 Dnah5 Slc22a14 Cfap90 Gk2 Armc3 Cfap69 Drc4 Poc1b Cfap161 Cfap119
Nphp4 Slc9b2 Atp1a4 Bbs2 Catspert Ttll1 Tnp2 Ttll5 Ift81 Cfap53 Cfap52 Pdcl2 Dnah17 Cfap46 Lztfl1 Cfap47 Dzip1 Cfap44 Ccdc40 Dnah9 Ift88 Wt1 Pla2g3 Efhb Dnah11
Cfap210 Bbs4 Odad3 Dnah8 Efcab6 Txndc2 Mns1 Apob Cfap61 Rsph9 Pierce2 Vps13a Catsper2 Hoatz Cacna1e Tmf1 Cimip2a Pacrg Cimap1a Tpgs1 Garin5b Tmem232 Efhc1 Mst1 Dnai1
Ropn1l Catsper3 Catsper4 Ttll3 Fam170a Septin4 Ccdc159 Cimip2c Spmip6 Cfap57 Iqcn Klc3 Garin5a Ldhc Tex101 Dusp21 Cfap251 Efhc2 Enkur Ccdc181 Vdac3 Celf3 Slirp Taf7l Iqub
Zmynd12 Cfap107 Tektip1 Dusp3 Ccdc146 Dnaaf11 Cfap276 Neurl1 Armc2 Slc9c1 Spmip9 Cfap54 Tle6 Cabcoco1 Misfa Ttll8 Spaca9 Eno4 Pierce1 Catsperz Spem1 Spmip10 Ing2 Drc5 Spmip11
Catsperd Kiaa0319l Akap4 Nme7 Nme8 Akap3 Chrna7 Catsper1 Tekt2 Met Cfap43 Cfap58 Spmip8 Cep128 Adcy3 Qrich2 Spmip5 Cfap144 Mycbpap Cfap65 Tssk6 Tekt4 Ccnyl1 Cimip2b Dnah1
Tekt5 Rsph6a Tubb5 Tbc1d21 Ttc12 Prm3 Spag8 Spem3 Rsph4a Drc9 Cep70 Spag16 Prss55 Tubb3 Fsip2 Tubb4b Rabl2 Dnaaf6 Ccdc188 Smcp Dnali1 Ash1l Yif1b Ccdc183 Ribc1
Cfap45 Ube2b Cabs1 Dnah7 Garin2 Adam3 Cfap20 Lrrc23 Ddx4 Tssk4 Gapdhs Tnp1 Septin12 Spag6l Tubb4a Saxo4 Dnah12 Atp2b4 Slc22a16 Spata33 Cfap68 Dnhd1 Ccdc38 Nsun7 Cep78
Pltp Cfap157 Cfap77 Pfn4 Dnah6 Dnah3 Tektl1 Dnai3 Cfap141 Cep131 Cfap97d1 Spef2 Cfap70 Slc9b1 H1f6 Drc7 Ropn1 Bbof1 Garin3 Tekt1 Armc12 Cfap126 Tubb6 Tuba1a Dync2h1

GO term: cilium-dependent cell motility
Cell motility due to the motion of one or more eukaryotic cilia. A eukaryotic cilium is a specialized organelle that consists of a filiform extrusion of the cell surface. Each cilium is bounded by an extrusion of the cytoplasmic (plasma) membrane, and contains a regular longitudinal array of microtubules, anchored basally in a centriole.
Identifier: GO:0060285
Synonyms: cilium cell motility; microtubule-based flagellar cell motility
Parent terms: is a cilium or flagellum-dependent cell motility
Child terms with annotated genes: flagellated sperm motility (218); cilium movement involved in cell motility (228)
